combined immunodeficiency due to partial RAG1 deficiency
Homo sapiens, GenCC gene-disease validity submissions

Identifier: MONDO:0012359

Genes (1):
- RAG1 (recombination activating 1): supportive (autosomal recessive, Orphanet)
